Organism: Homo sapiens
Source: Harmonizome dataset Rummagene Transcription Factor Associations 2026
Set type: transcription factor
Association: gene-transcription factor associations from automated text-mining of biomedical literature
Measurement: association by text-mining

Genes (31):
ALPK3 BPIFA1 BPIFB1 CAND2 CLDN17 CYP4X1 CYSRT1 DNASE1L3 DUSP26 KLHL41 LRRC39 MLPH MUC5B MYH11 MYO5C PLEKHS1 PTGDS PTN RASAL1 RNF208 SCGB3A2 SERPINB1 SGCG SOD3 SRL
STX19 SYT8 TCN1 TESC TGM5 UGT1A8

Gene list: PMC11833364-tcr-14-01-340-supplementary.pdf-61-EGR1_EGR1
Study: PMC11833364
